Organism: Rattus norvegicus
Source: Rat Genome Database disease ontology annotations
Evidence codes: ISO sequence orthology

Genes annotated directly (1):
- Ccno (cyclin O): ISO from OMIM; ISO from ClinVar PMID:24747639

Disease: primary ciliary dyskinesia 29
A primary ciliary dyskinesia that is characterized by autosomal recessive inheritance with oligocilia and early childhood onset of recurrent respiratory infections, and has material basis in homozygous or compound heterozygous mutation in the CCNO gene on chromosome 5p15.
Identifier: DOID:0110600
Synonyms: CCNO-RELATED CONDITION; CILD29; primary ciliary dyskinesia 29, without situs inversus
Parent terms: is a primary ciliary dyskinesia
